EPHB2 (EPH receptor B2)
Homo sapiens, KEA3, GTEx.coexp library

Content: genes co-expressed with the kinase across GTEx samples

Co-expressed genes (300):
ABHD11, ABHD3, ABO, ACSL5, ADAMDEC1, ADTRP, AGR3, AHCYL2, ALDH18A1, AMN, ANKDD1B, ANKRD40CL, ANKS4B, ANPEP, ANXA13, AOC1, ARHGEF16, ATOH1, ATP10B, ATP1A1, ATP2C2, ATP8B1, B3GALT5, B3GNT6, B3GNT7,
B4GALNT2, BAIAP2L2, BCL2L15, BEST2, BEST4, BPNT1, BTNL3, BTNL8, CA1, CA2, CA7, CALML4, CANT1, CAPN5, CASP6, CASP7, CCDC68, CD164, CDC42EP5, CDH17, CDHR5, CDKN2B-AS1, CDX1, CDX2, CEACAM1,
CEACAM5, CEACAM7, CES2, CES3, CFL1, CGN, CHP2, CHST5, CLCA1, CLDN3, CLDN4, CLDN7, CLN3, CLRN3, CNNM4, COXFA4L3, DDC, DGAT1, DGKQ, DMBT1, DQX1, DSG2, DTX4, EFNA2, ENTPD5,
ENTPD8, EPCAM, EPCAM-DT, EPHA10, EPS8L3, ERN2, ETHE1, FABP1, FABP2, FOXD2, FOXH1, FRYL, FUCA1, FXYD3, FZD5, GAL3ST2, GALNT12, GAU1, GBP3, GCNT3, GFPT1, GLOD5, GMDS, GNA11, GOLIM4,
GOLM1, GPA33, GPR15LG, GPR35, GPR39, GSKIP, GUCA2A, GUCA2B, GUCY2C, HDAC1, HEPACAM2, HEPH, HHLA2, HKDC1, HNF4A, HNF4G, HOXA-AS3, HOXB5, HOXB6, HOXB7, HOXB9, HOXD1, HSD11B2, HTR3E, HTR4,
IHH, ISX, ITM2C, JCHAIN, KCNA6, KLK15, KRT20, KRT8, KRTCAP3, L1TD1, LEFTY1, LGALS3, LGALS3BP, LGALS4, LGALS9, LINC00114, LINC00543, LINC00974, LINC01224, LINC01443, LINC01559, LINC01637, LINC01648, LINC01687, LINC01842,
LINC01843, LINC02000, LINC02023, LINC02313, LINC02441, LLGL2, LRRC19, LRRC31, LRRC75A, MARVELD3, MEP1A, MGAT4B, MIER3, MIR3131, MISP, MLEC, MOGAT2, MOGAT3, MS4A12, MTMR11, MUC12, MUC13, MUC2, MUC3A, MUC4,
MVP, MYB, MYO1A, MYO7B, NANS, NBPF7P, NHERF4, NOX1, NR3C2, NXPE1, NXPE2, NXPE4, OLFM4, OMP, OSBPL7, OTOP2, PAX4, PDE8A, PDE9A, PEX26, PFKL, PHGR1, PHLPP2, PIGR, PIGZ,
PLA2G10, PLCB3, PLEKHG6, PLEKHJ1, PLS1, PPP1R14D, PRELID2, PRORY, PRR15, PRR15L, PRR5L, PRXL2B, PTPRH, PYY, R3HDML, RBM47, RBMY2EP, REP15, RETNLB, RPP25, RXFP4, SACK1E, SATB2, SATB2-AS1, SELENBP1,
SEMA4G, SEMA6D, SH2D6, SH2D7, SIAE, SIRT6, SLC26A2, SLC26A3, SLC35A3, SLC35B3, SLC35D2, SLC35G1, SLC37A1, SLC39A4, SLC44A3, SLC44A3-AS1, SLC44A4, SLC51B, SLC67A1, SLC67A1-AS, SLC9A2, SMIM22, SMIM31, SMPDL3B, SPINK4,
SPIRE2, SQOR, SRI, ST14, ST6GALNAC1, SULT1B1, TBX10, TDP2, TFF3, TGOLN2, TINAG, TJP3, TMC4, TMEM106C, TMEM139, TMEM170A, TMEM171, TMEM236, TMEM253, TMEM45B, TMEM54, TMEM98, TMIGD1, TMX2, TNFRSF11A,
TPSG1, TRABD2A, TRIM15, TRIM31, TRPA1, TRPM4, TRPM5, TRPM6, TSPAN1, TSPAN3, TSPAN8, TST, TUBAL3, UGDH, UGT1A10, UGT2A3, UGT2B17, URAD, USH1C, VDR, VIL1, VILL, VSIG10, ZDHHC23, ZG16
